# Antithrombin Iii Deficiency

Organism: Homo sapiens
Source: Harmonizome dataset DisGeNET Gene-Disease Associations
Set type: disease
Association: gene-disease associations curated from genetic association studies
Measurement: genetic association by data aggregation from genome-wide association and other genetic association studies

An inherited blood coagulation disease characterized by the tendency to form clots in the veins. (Human Disease Ontology, DOID_3755)

Genes (25):
DPM2 LPA TBX1 SRD5A3 CGA F2 PROC ACE PLG MGAT2 F3 LCT ATXN3 TAT F5 AHCY MTHFR PMM2 PC DPM1 PROS1 ALG6 COX8A SERPINC1 MPI

Link: https://www.disgenet.org/browser/0/1/0/C0272375
